Organism: Danio rerio
Source: Alliance of Genome Resources disease annotations
Evidence codes: IEA electronic annotation

Associated genes (3):
- rhobtb1 (Rho related BTB domain containing 1): implicated via orthology, IEA based on RhoBTB (Dme)
- rhobtb2a (Rho related BTB domain containing 2a): implicated via orthology, IEA based on RHOBTB2 (Hsa), RhoBTB (Dme)
- rhobtb2b (Rho related BTB domain containing 2b): implicated via orthology, IEA based on RHOBTB2 (Hsa), RhoBTB (Dme)

Disease: developmental and epileptic encephalopathy 64
A developmental and epileptic encephalopathy characterized by infantile onset of seizures, severe intellectual disabilities, impaired motor functions, movement disorders, and postnatal microcephaly that has material basis in heterozygous mutation in the RHOBTB2 gene on chromosome 8p21.
Identifier: DOID:0070375
Synonyms: DEE64; early infantile epileptic encephalopathy 64; EIEE64; RHOBTB2-RELATED CONDITION
Parent terms: is a early infantile epileptic encephalopathy; is a autosomal dominant disease; is a developmental and epileptic encephalopathy
